Organism: Candida parapsilosis CDC317
Source: Gene Ontology annotations
Aspect: biological process
Evidence codes: IEA electronic annotation

Genes annotated directly: acts upstream of or within, IEA (4):
GPD1, GPD2, GUT1, GUT2

GO term: glycerol-3-phosphate metabolic process
The chemical reactions and pathways involving glycerol-3-phosphate, a phosphoric monoester of glycerol.
Identifier: GO:0006072
Synonyms: glycerol-3-phosphate metabolism
Parent terms: is a alditol phosphate metabolic process
Child terms with annotated genes: glycerol-3-phosphate catabolic process (2)
